# positive regulation of nuclear cell cycle DNA replication

Organism: Gallus gallus
Source: Gene Ontology annotations
Aspect: biological process
Evidence codes: IBA biological aspect of ancestor; IEA electronic annotation

Any process that activates or increases the frequency, rate or extent of the DNA-dependent DNA replication that occurs in the nucleus of eukaryotic organisms as part of the cell cycle.

Genes annotated directly (4):
- ATRX (ATRX, chromatin remodeler): involved in, IEA
- DBF4 (DBF4 zinc finger): involved in, IBA
- DBF4B (DBF4 zinc finger B): involved in, IBA
- INO80 (INO80 complex subunit): involved in, IEA

Identifier: GO:0010571
Synonyms: positive regulation of DNA replication involved in S phase; positive regulation of DNA replication involved in S-phase
Parent terms: is a regulation of nuclear cell cycle DNA replication; is a positive regulation of cell cycle process; is a positive regulation of DNA-templated DNA replication
Regulates: positively regulates nuclear DNA replication
